# negative regulation of cardiac muscle cell contraction

Organism: Homo sapiens
Source: Gene Ontology annotations
Aspect: biological process
Evidence codes: IEA electronic annotation

Any process that stops, prevents, or reduces the frequency, rate or extent of cardiac muscle cell contraction.

Genes annotated directly (1):
- ADCY10 (adenylate cyclase 10): involved in, IEA

Further genes annotated to more specific terms (1):
BIN1

Identifier: GO:0106135
Parent terms: is a negative regulation of cellular process; is a negative regulation of cardiac muscle contraction; is a regulation of cardiac muscle cell contraction
Regulates: negatively regulates cardiac muscle cell contraction
Child terms with annotated genes: negative regulation of ventricular cardiac muscle cell action potential (1)
